Organism: Homo sapiens
Source: CellMarker 2.0
Tissue: Bone marrow
Condition: normal

Marker genes (1):
- GATA2 (GATA binding protein 2): experiment (PMID 32997960)

Cell type: Early erythroid progenitor cell, Bone marrow
Papers: MYC Promotes Bone Marrow Stem Cell Dysfunction in Fanconi Anemia. Cell stem cell 2020 (PMID 32997960)
